GO term: nuclear membrane biogenesis
Species: Schizosaccharomyces pombe
Database: Gene Ontology annotations
Description: The process in which a nuclear membrane is synthesized, aggregates, and bonds together.
Identifier: GO:0101025
Parent terms: is a membrane biogenesis; part of nuclear membrane organization
Child terms with annotated genes: mitotic nuclear membrane biogenesis (5)
Aspect: biological process
Evidence codes: IDA direct assay

Genes annotated directly (1):
- bqt4 (integral nuclear inner membrane protein Bqt4): involved in, IDA PMID:38825008

Further genes annotated to more specific terms (5):
cut6, ept1, fas2, ptp4, skp1
